Organism: Aspergillus nidulans FGSC A4
Source: Gene Ontology annotations
Aspect: molecular function
Evidence codes: IBA biological aspect of ancestor; IEA electronic annotation

Genes annotated directly (2):
- mri1: enables, IBA; IEA
- ANIA_02410 (translation initiation factor eIF-2B subunit family protein): enables, IBA

GO term: S-methyl-5-thioribose-1-phosphate isomerase activity
Catalysis of the reaction: S-methyl-5-thio-alpha-D-ribose 1-phosphate = S-methyl-5-thio-D-ribulose 1-phosphate.
Identifier: GO:0046523
Synonyms: 5-methylthioribose-1-phosphate isomerase activity
Parent terms: is a intramolecular oxidoreductase activity, interconverting aldoses and ketoses
